preribosome binding
Escherichia coli K-12, Gene Ontology annotations

Binding to a preribosome.

Identifier: GO:1990275
Parent terms: is a ribonucleoprotein complex binding
Aspect: molecular function
Evidence codes: IBA biological aspect of ancestor; IDA direct assay

Genes annotated directly (1):
- yhbY (ribosome assembly factor YhbY): enables, IDA PMID:17105995; IBA
